positive regulation of mucus secretion
Xenopus laevis, Gene Ontology annotations

Any process that activates or increases the frequency, rate or extent of the regulated release of mucus from a cell or a tissue.

Identifier: GO:0070257
Synonyms: positive regulation of mucus production
Parent terms: is a positive regulation of secretion; is a positive regulation of multicellular organismal process; is a regulation of mucus secretion
Regulates: positively regulates mucus secretion
Aspect: biological process
Evidence codes: IEA electronic annotation

Genes annotated directly (2):
- p2ry2.S (purinergic receptor P2Y, G-protein coupled, 2 S homeolog): acts upstream of or within, IEA
- p2ry2.L (purinergic receptor P2Y, G-protein coupled, 2 L homeolog): acts upstream of or within, IEA
